Organism: Drosophila melanogaster
Source: FlyEnrichr library GO Biological Process GeneRIF Predicted zscore
Set type: genes predicted for the term from their co-expression with genes already linked to it

Genes (82):
Als2, AP-1gamma, Ask1, Atg17, Atg2, Bruce, bun, CG3632, Chd1, CHES-1-like, chico, chif, cnc, Crag, CrebB, Crtc, Csk, DCP2, Dhc64C, dia, Dys, EcR, Fak, fs(1)h, fwd,
g, gig, Gprk2, Gug, Gyc76C, Hcs, HDAC4, Hnf4, Itpr, Jarid2, jvl, klar, larp, mahe, mask, mbc, Mbs, Mondo, Mrtf, Myd88, nej, osa, par-1, Pcf11, PDZ-GEF,
Pld, Plp, Ptp10D, Ptp4E, raptor, Rbcn-3A, rhea, RhoGEF2, rictor, Rme-8, rno, Rok, S, scrib, Sec16, shn, Sik3, sima, skd, Slik, slpr, spen, ssp2, stx, Su(dx),
Tnks, ttk, tud, Ubr3, Wdr62, Wnk, wts

Set: negative regulation of TOR signaling (GO:0032007)
